Organism: Danio rerio
Source: ZFIN single-gene phenotypes, by affected structure or process
Aspect: zebrafish anatomy

Genes whose perturbation gives this phenotype (1):
- csf1ra (colony stimulating factor 1 receptor, a): (absent) csf1ra<j4blue/j4blue> ZDB-PUB-190530-2

Phenotype: xantholeucophore
Lecophores that develops from xanthophores. Xantholeucophores are located on the anal fin.  Xantholeucophores  contain  round organelles carotenoid vesicles containing yellow/orange pigment as well as irregular organelles indistinguishable from pterinosomes, which contain yellow or colorless pteridines.  During development white pigmentation surrounds a yellow-orange center, gradually increasing until whole cell appears white.  Xantholeucophore express aldehyde oxidase 5 and purine nucleoside phosphorylase 4a.  These cells most closely resemble the leucophores of other teleost.
Identifier: ZFA:0005929
Parent terms: is a leucophore
